Acromegaly
Homo sapiens, Enrichr library Rare Diseases AutoRIF Gene Lists

Set type: genes associated with a disease
Resource: https://amp.pharm.mssm.edu/geneshot/

Genes (100):
ACE AGT AHR AIDA AIP APOE ARC AVP BAD BAX BCR BID BOLL BRAF CA2 CAD CASP3 CCK CD34 CD4 CDKN1B CEACAM5 CETP CRH CRP
CYP19A1 DBP EGF FGF23 GHDC GHR GHRH GHSR GIP GK GLA GNAS GPR101 HBA1 HP ICAM1 IDS IGF1 IGF1R IGFBP1 IGFBP3 IRS1 JAK2 KIT LAT
LPL MAL MARCO MARS1 MCC MEN1 MKI67 MPG MTOR MYC NMS NSF PIP PLAGL1 POLE POMC POR PRKAR1A PRKN PRL PTH PTS REN RET RHO
SCG5 SHBG SMS SOCS2 SRC SRI SRL SST SSTR1 SSTR2 SSTR3 SSTR4 SSTR5 STAT5B STH TG TLE5 TNF TP53 TRH TTPA TYR UGT1A1 VIP VIT
